# PMC4154646-pgen.1004566.s011.txt--Genes Up With MMSET

Organism: Homo sapiens
Source: Enrichr library Rummagene signatures
Set type: gene sets mined from supplementary tables of open-access papers
Resource: https://rummagene.com/

Labelled up (516):
ABHD6, ABLIM1, ACER3, ACO1, ACP6, ACSS2, ACTR6, ACVR1, ADAM19, ADCY6, AFAP1L2, AGO4, AGPAT2, AIG1, AKAP7, ALDH5A1, ALOX5AP, AMDHD1, ANO10, ANP32B, ANTXR1, ANXA11, ANXA4, APOOL, AQP11,
ARF3, ARHGAP21, ARHGDIB, ARID5B, ARL1, ARMCX5-GPRASP2, ARPC5L, ASB8, ASB9, ASPH, ASTN2, ATG101, ATL1, ATP1A1, ATP23, ATP2B4, ATP6V1G1, ATP6V1H, BACE2, BAIAP2L1, BATF3, BBS9, BCAR1, BEX1, BEX2,
BEX3, BEX4, BFSP2, BHLHE22, BMP7, BMPR2, BRMS1L, CA2, CACHD1, CACNB3, CADPS2, CCDC50, CCDC59, CCDC77, CD247, CD276, CD47, CD55, CD9, CDC14B, CDC14C, CDC26, CDCA3, CDCA7L, CDH2,
CDIN1, CDKN1C, CDS1, CDS2, CEBPA, CEBPD, CELSR2, CENPV, CEP128, CEP41, CERCAM, CGN, CHMP4C, CHN1, CHST10, CHSY3, CIB1, CISD2, CKAP4, CLDN23, CLGN, CLNS1A, CMAS, CMC1, CMTM4,
CMTM7, CMTM8, CNPY2, CNTN1, COL4A5, COLGALT2, COMMD2, COMTD1, COPS5, COQ3, COX11, COX14, CPVL, CR2, CRADD, CRIM1, CRMP1, CST3, CTDSPL, CTIF, CTSL, CTSV, CUEDC1, CWC27, CXADR,
CYP2J2, CYP4V2, DDAH1, DEPTOR, DERA, DHRS7B, DHX32, DIPK2A, DNAJC18, DNMT3B, DOCK7, DSTN, DSTYK, DTD1, DUSP5, DYNC1I1, DYNC2LI1, DYRK4, EDN2, EHHADH, ELFN2, ELOVL4, ELOVL7, EML1, EPB41L3,
EPCAM, EPHB1, ERRFI1, ESR1, ETV3, EVL, EXD2, EXT2, F12, FAM117B, FAM234B, FASTKD1, FBXO15, FCRLB, FERMT2, FGD1, FHL1, FHOD3, FLNB, FLVCR2, FLYWCH2, FMNL2, FOXC1, FOXD2, FZD4,
GALNT12, GALNT14, GALNT18, GARRE1, GAS1, GAS2L3, GCA, GFOD1, GGCX, GIPC1, GJB2, GKAP1, GLCCI1, GLCE, GLIPR2, GMDS, GNAI1, GOLT1B, GPHN, GPNMB, GPR137B, GPR160, GPR37, GPRASP2, GSTO1,
GXYLT1, HACD1, HEBP1, HEY2, HHEX, HK1, HMGN5, HNF4G, HOXA4, HPCAL1, HSD17B6, HSDL2, HSPD1, IGF2BP2, IMPA2, INAVA, IQCK, IRX3, ISG20, ITGA2, ITGB1, ITPR2, ITSN1, JADE2, JADE3,
JAM2, JAM3, JPH1, JUN, KBTBD11, KCNMB4, KCTD15, KHDC1, KHDC1L, KLHL42, KLHL7, KRAS, LACTB2, LAP3, LAPTM4B, LARGE1, LARP6, LDHB, LDOC1, LGI2, LONRF1, LONRF3, LPAR2, LPCAT3, LPP,
LRP11, LRP3, LRRC49, LTA4H, LUZP1, MAFB, MAN1C1, MAP3K20, MAP3K7CL, MAP7, MARCKS, MCOLN2, ME3, MEIG1, MEIS2, MGAT4A, MGST2, MID1, MID2, MIER1, MIMS2, MINAR1, MLF1, MLF2, MLLT11,
MPLKIP, MPP1, MPZL1, MRPL42, MRPL51, MSANTD3, MSRA, MSRB2, MT1X, MT2A, MTURN, MVB12B, MX1, MX2, MXI1, MYCN, MYH10, MYLIP, MYLK, MYO1B, NABP2, NBEA, NCEH1, NDUFA9, NDUFAF2,
NEDD4L, NEO1, NEUROG2, NIPAL3, NME7, NR3C1, NREP, NSD2, NUMB, NUP37, NUP42, OAS2, OCIAD2, OGFRL1, OSBPL8, OSM, OTULINL, OVOL2, P3H4, P4HA1, PAK1, PAM, PANK1, PARP8, PAWR,
PBX3, PCSK5, PDGFRL, PDP1, PELI1, PERP, PFKM, PFN2, PHACTR2, PHB2, PIGC, PIK3C2B, PIM1, PJA1, PKP2, PLAAT1, PLCG2, PLEKHA5, PLEKHB1, PLOD2, PLS1, PLS3, PMEPA1, PNMA2, PNPLA7,
PPFIBP2, PPIC, PPM1H, PPP1R12A, PPP1R3F, PPP2R2B, PPP6C, PRCP, PRDM8, PRELID2, PRICKLE1, PRKACB, PRKCA, PRNP, PRR7, PRXL2C, PTK2, PTMS, PTN, PTP4A3, PTPDC1, PTPN12, PTPRD, QSOX2, RAB11FIP5,
RAB15, RAB23, RAB2A, RAB31, RAB9B, RAC3, RADX, RAI14, RALB, RASGRP1, RAVER2, RBM11, RBMS2, RECK, RETREG1, RGS16, RHOB, RHOD, RHPN2, RHPN2P1, RIDA, RILPL2, RNF125, RNF130, RNF144A,
RNF148, RNF157, RNLS, RPL34, RRAS2, RUSC1, RXRA, S100A10, SAP30L, SCOC, SDC1, SEMA4F, SERGEF, SERPINH1, SERPINI1, SH3BP4, SH3RF1, SHISA2, SHISA3, SHTN1, SIPA1L2, SKAP2, SKP2, SLC11A2, SLC16A10,
SLC16A9, SLC18B1, SLC25A3, SLC36A4, SLC39A14, SLC6A15, SMAD3, SMAGP, SMCO4, SMYD3, SNCA, SNRNP48, SNRPF, SNX10, SOCS2, SORT1, SOWAHC, SOX21, SOX4, SPIRE1, SPRED2, SRSF5, ST6GALNAC6, STAT4, STAT5B,
STAT6, STEAP1, STEAP1B, STRADB, STRBP, STX3, STXBP1, STXBP6, SUOX, SURF1, SWAP70, SYNJ2BP, TCEAL1, TCEAL3, TCEAL5, TDRD7, TEAD4, TENT5A, TEX14, TEX9, TGFA, TGFBR3, TGIF1, TIGD2, TMEM106C,
TMEM158, TMEM161B, TMEM237, TMEM243, TMEM245, TMEM51, TMSB15A, TNK2, TPK1, TPM1, TRIM32, TRIT1, TRMO, TROAP, TSKU, TSPAN7, TSPAN9, TSR2, TST, TUBB2B, UBD, UBE2E1, UBTD1, UGT8, USP3,
VASH2, WAC, WASF3, WLS, WNT10A, YBX3, YEATS4, ZCCHC24, ZDHHC15, ZHX2, ZNF358, ZNF395, ZNF503, ZNF532, ZNF622, ZYX

Study: PMC4154646
